protein targeting to mitochondrion (GO:0006626)
Caenorhabditis elegans, WormEnrichr library Coexpression Predicted GO Biological Process 2018

Set type: genes predicted for the term from their co-expression with genes already linked to it

Genes (200):
acl-3, agt-1, arch-1, arl-5, arx-5, arx-7, asg-1, asg-2, B0336.13, C01G10.7, C07H6.2, C11D2.7, C14B9.10, C32E8.9, C34C12.8, C43E11.9, C47G2.3, ciao-1, clk-1, clpp-1, cni-1, coq-3, coq-4, coq-5, cox-15,
cox-17, cox-6A, cox-7C, cri-3, cuc-1, cup-2, cyn-3, daf-31, daf-41, ddp-1, djr-1.1, dnj-21, dnj-9, dpm-1, eif-3.F, eif-3.K, eif-6, emg-1, emr-1, F09E5.3, F25G6.8, F29A7.6, F35H10.5, F37F2.2, F40A3.3,
F44E2.6, F45G2.8, F45G2.9, F45H10.2, F49C12.11, F52C12.2, F53A3.7, F53E10.6, F56B3.11, fis-2, fkb-2, frh-1, gtf-2H4, har-1, hrg-4, htip-2, ife-1, immp-1, immp-2, let-754, lin-52, lmtr-2, lpd-8, lsm-4, lsm-5,
lsm-6, lsm-7, mai-2, mals-1, manf-1, mev-1, mrpl-10, mrpl-11, mrpl-13, mrpl-16, mrpl-2, mrpl-20, mrpl-23, mrpl-24, mrpl-39, mrpl-41, mrpl-47, mrpl-51, mrpl-55, mrpl-58, mrps-11, mrps-12, mrps-16, mrps-17, mrps-18A,
mrps-18B, mrps-2, mrps-21, mrps-24, mrps-6, mrps-7, mrps-9, mtrf-1L, mtss-1, mutd-1, mxl-1, mxl-2, natb-1, ndab-1, ndab-2, ndua-7, ndub-3, nduf-6, ndus-8, nduv-2, ndx-4, nol-16, nxt-1, pas-1, pas-6,
pbs-4, pfd-1, phb-2, phip-1, popl-4, popl-5, prdx-6, psme-3, R07E4.3, R12E2.13, rab-6.1, rfk-1, rnf-5, romo-1, rpb-9, rpc-11, rpc-25, rpl-22, rpl-26, rpl-29, rpl-31, rpl-34, rpl-35, rpl-36, rpl-38,
rplp-1, rps-16, rps-19, rps-27, rps-9, sdhd-1, sec-61.B, set-29, snr-5, snr-6, snu-13, sod-2, spcs-3, sucl-2, T02H6.11, T13F2.2, T27E9.2, tac-1, taf-13, tin-10, tin-13, tin-44, tin-9.1, tmem-208, tomm-20,
tomm-40, tomm-7, trpp-5, trx-4, tsen-34, tsfm-1, tut-1, ubc-13, ubc-14, ubh-3, ubl-5, vps-2, W04C9.2, wah-1, Y116A8C.30, Y22D7AL.10, Y39B6A.34, Y47D3A.21, Y48A6B.3, Y53F4B.14, Y53G8AR.8, Y57E12AL.6, Y74C10AL.2, ZK512.4, znf-593
